MP:0020040 decreased bone ossification
Mus musculus, Enrichr library MGI Mammalian Phenotype 2017

Set type: genes associated with a phenotype

Genes (23):
- Alkbh1 (alkB homolog 1, histone H2A dioxygenase)
- Ano6 (anoctamin 6)
- Atp6v1h (ATPase, H+ transporting, lysosomal V1 subunit H)
- Cebpb (CCAAT/enhancer binding protein beta)
- Col12a1 (collagen, type XII, alpha 1)
- Col1a1 (collagen, type I, alpha 1)
- Creb3l1 (cAMP responsive element binding protein 3-like 1)
- Crh (corticotropin releasing hormone)
- Crtap (cartilage associated protein)
- Esr1 (estrogen receptor 1 (alpha))
- Flnb (filamin, beta)
- Fstl1 (follistatin-like 1)
- Fzd9 (frizzled class receptor 9)
- Id4 (inhibitor of DNA binding 4)
- Isg15 (ISG15 ubiquitin-like modifier)
- Itgb2 (integrin beta 2)
- Kdm6b (KDM1 lysine (K)-specific demethylase 6B)
- Lrp5 (low density lipoprotein receptor-related protein 5)
- Ly6a (lymphocyte antigen 6 family member A)
- Med31 (mediator complex subunit 31)
- Mgp (matrix Gla protein)
- Naca (nascent polypeptide-associated complex alpha polypeptide)
- Nell1 (NEL-like 1)
